Postlingual sensorineural hearing impairment
Homo sapiens, Human Phenotype Ontology gene annotations

A form of sensorineural hearing impairment with onset after the acquisition of speech.

Identifier: HP:0008596
Parent terms: is a Childhood onset sensorineural hearing impairment

Genes with this phenotype in their diseases (2):
- COCH (cochlin): autosomal dominant nonsyndromic hearing loss 9 (OMIM:601369)
- TIMM8A (translocase of inner mitochondrial membrane 8A): deafness dystonia syndrome (OMIM:304700, 11/11); Mohr-Tranebjaerg syndrome (ORPHA:52368, frequent)
